microRNA set: semi-lunar valve development
Species: Homo sapiens
Database: miEAA, miRPathDB GO Biological process mature

microRNAs (24):
- hsa-miR-135a-5p
- hsa-miR-138-5p
- hsa-miR-144-5p
- hsa-miR-145-5p
- hsa-miR-146a-5p
- hsa-miR-153-3p
- hsa-miR-181a-5p
- hsa-miR-199a-5p
- hsa-miR-200b-3p
- hsa-miR-200c-3p
- hsa-miR-204-5p
- hsa-miR-21-5p
- hsa-miR-211-5p
- hsa-miR-214-3p
- hsa-miR-29b-3p
- hsa-miR-30b-5p
- hsa-miR-34a-5p
- hsa-miR-410-3p
- hsa-miR-422a
- hsa-miR-4693-5p
- hsa-miR-506-3p
- hsa-miR-543
- hsa-miR-619-3p
- hsa-miR-9-5p
